tetrahydrofolate biosynthetic process
Candida parapsilosis CDC317, Gene Ontology annotations

The chemical reactions and pathways resulting in the formation of tetrahydrofolate, 5,6,7,8-tetrahydrofolic acid, a folate derivative bearing additional hydrogens on the pterin group.

Identifier: GO:0046654
Synonyms: tetrahydrofolate anabolism; tetrahydrofolate biosynthesis; tetrahydrofolate formation; tetrahydrofolate synthesis
Parent terms: is a folic acid-containing compound biosynthetic process; is a tetrahydrofolate metabolic process
Child terms with annotated genes: 10-formyltetrahydrofolate biosynthetic process (1); tetrahydrofolate interconversion (2)
Aspect: biological process
Evidence codes: IEA electronic annotation

Genes annotated directly (1):
- CPAR2_101130 (GTP cyclohydrolase I): acts upstream of or within, IEA

Further genes annotated to more specific terms (3):
MIS11, SHM1, SHM2
